Factor: ARID1A (AT-rich interaction domain 1A) (part 2 of 4)
Species: Homo sapiens
Database: GTRD 20.06
Method: at least one ChIP-seq meta-cluster of the factor in the promoter, -1000 to +100 bp from the transcription start site

Bound genes, continued:
ENDOV, ENKUR, ENO1, ENO3, ENOPH1, ENOSF1, ENOX2, ENPP2, ENPP3, ENSA, ENSG00000004866, ENSG00000064489, ENSG00000100101, ENSG00000111671, ENSG00000111780, ENSG00000111850, ENSG00000115239, ENSG00000116652, ENSG00000116957, ENSG00000120709, ENSG00000124224, ENSG00000124593, ENSG00000125695, ENSG00000126861, ENSG00000130703,
ENSG00000132204, ENSG00000133961, ENSG00000137843, ENSG00000139323, ENSG00000140650, ENSG00000141858, ENSG00000141979, ENSG00000144455, ENSG00000145075, ENSG00000145979, ENSG00000146521, ENSG00000148362, ENSG00000151067, ENSG00000151327, ENSG00000158169, ENSG00000159216, ENSG00000159239, ENSG00000163156, ENSG00000163602, ENSG00000164393, ENSG00000164616, ENSG00000165121, ENSG00000166272, ENSG00000166848, ENSG00000168852,
ENSG00000169084, ENSG00000169093, ENSG00000170919, ENSG00000171570, ENSG00000176700, ENSG00000176933, ENSG00000177337, ENSG00000178636, ENSG00000179082, ENSG00000179362, ENSG00000179420, ENSG00000180071, ENSG00000181135, ENSG00000181222, ENSG00000181227, ENSG00000182621, ENSG00000183514, ENSG00000184012, ENSG00000184220, ENSG00000185168, ENSG00000186184, ENSG00000186301, ENSG00000186854, ENSG00000187172, ENSG00000188002,
ENSG00000188223, ENSG00000188280, ENSG00000188365, ENSG00000196096, ENSG00000196295, ENSG00000196741, ENSG00000196933, ENSG00000196951, ENSG00000197099, ENSG00000197536, ENSG00000197912, ENSG00000197943, ENSG00000198106, ENSG00000198948, ENSG00000199815, ENSG00000199927, ENSG00000200084, ENSG00000203441, ENSG00000203546, ENSG00000203706, ENSG00000203761, ENSG00000203804, ENSG00000204060, ENSG00000204860, ENSG00000205534,
ENSG00000205622, ENSG00000205625, ENSG00000206145, ENSG00000206417, ENSG00000206828, ENSG00000212127, ENSG00000213025, ENSG00000213087, ENSG00000213126, ENSG00000213295, ENSG00000213786, ENSG00000213904, ENSG00000214089, ENSG00000214111, ENSG00000214161, ENSG00000214189, ENSG00000214289, ENSG00000214347, ENSG00000214869, ENSG00000214900, ENSG00000215067, ENSG00000215110, ENSG00000215154, ENSG00000215158, ENSG00000215237,
ENSG00000215286, ENSG00000215447, ENSG00000215483, ENSG00000215486, ENSG00000215492, ENSG00000215790, ENSG00000215878, ENSG00000215905, ENSG00000216378, ENSG00000216519, ENSG00000217041, ENSG00000217801, ENSG00000218180, ENSG00000218198, ENSG00000218676, ENSG00000218976, ENSG00000219491, ENSG00000219619, ENSG00000219993, ENSG00000220378, ENSG00000223039, ENSG00000223396, ENSG00000223473, ENSG00000223508, ENSG00000223725,
ENSG00000223734, ENSG00000223745, ENSG00000223799, ENSG00000223899, ENSG00000223935, ENSG00000224043, ENSG00000224080, ENSG00000224086, ENSG00000224087, ENSG00000224093, ENSG00000224157, ENSG00000224311, ENSG00000224321, ENSG00000224361, ENSG00000224366, ENSG00000224367, ENSG00000224418, ENSG00000224459, ENSG00000224467, ENSG00000224505, ENSG00000224579, ENSG00000224614, ENSG00000224671, ENSG00000224680, ENSG00000224727,
ENSG00000224896, ENSG00000224897, ENSG00000225078, ENSG00000225138, ENSG00000225216, ENSG00000225365, ENSG00000225416, ENSG00000225442, ENSG00000225448, ENSG00000225511, ENSG00000225549, ENSG00000225642, ENSG00000225650, ENSG00000225715, ENSG00000225760, ENSG00000225762, ENSG00000225806, ENSG00000225880, ENSG00000225914, ENSG00000225928, ENSG00000225938, ENSG00000225969, ENSG00000225981, ENSG00000226193, ENSG00000226200,
ENSG00000226330, ENSG00000226412, ENSG00000226419, ENSG00000226472, ENSG00000226570, ENSG00000226580, ENSG00000226604, ENSG00000226652, ENSG00000226803, ENSG00000226942, ENSG00000226944, ENSG00000226965, ENSG00000227014, ENSG00000227028, ENSG00000227036, ENSG00000227038, ENSG00000227141, ENSG00000227179, ENSG00000227203, ENSG00000227248, ENSG00000227398, ENSG00000227482, ENSG00000227486, ENSG00000227540, ENSG00000227589,
ENSG00000227702, ENSG00000227706, ENSG00000227775, ENSG00000227799, ENSG00000227946, ENSG00000227953, ENSG00000227959, ENSG00000228007, ENSG00000228098, ENSG00000228111, ENSG00000228143, ENSG00000228154, ENSG00000228175, ENSG00000228201, ENSG00000228236, ENSG00000228242, ENSG00000228265, ENSG00000228288, ENSG00000228318, ENSG00000228323, ENSG00000228327, ENSG00000228348, ENSG00000228404, ENSG00000228430, ENSG00000228450,
ENSG00000228481, ENSG00000228507, ENSG00000228624, ENSG00000228643, ENSG00000228700, ENSG00000228737, ENSG00000228750, ENSG00000228782, ENSG00000228903, ENSG00000228917, ENSG00000228918, ENSG00000228956, ENSG00000229016, ENSG00000229291, ENSG00000229299, ENSG00000229388, ENSG00000229447, ENSG00000229473, ENSG00000229539, ENSG00000229609, ENSG00000229625, ENSG00000229647, ENSG00000229666, ENSG00000229672, ENSG00000229715,
ENSG00000229751, ENSG00000229766, ENSG00000229931, ENSG00000229947, ENSG00000229970, ENSG00000230021, ENSG00000230022, ENSG00000230084, ENSG00000230091, ENSG00000230098, ENSG00000230118, ENSG00000230185, ENSG00000230198, ENSG00000230212, ENSG00000230284, ENSG00000230300, ENSG00000230309, ENSG00000230375, ENSG00000230385, ENSG00000230428, ENSG00000230438, ENSG00000230530, ENSG00000230562, ENSG00000230593, ENSG00000230641,
ENSG00000230647, ENSG00000230710, ENSG00000230990, ENSG00000231102, ENSG00000231170, ENSG00000231188, ENSG00000231196, ENSG00000231294, ENSG00000231304, ENSG00000231369, ENSG00000231397, ENSG00000231468, ENSG00000231566, ENSG00000231622, ENSG00000231747, ENSG00000231770, ENSG00000231840, ENSG00000231856, ENSG00000231878, ENSG00000231909, ENSG00000231920, ENSG00000232059, ENSG00000232104, ENSG00000232121, ENSG00000232212,
ENSG00000232218, ENSG00000232238, ENSG00000232298, ENSG00000232455, ENSG00000232504, ENSG00000232701, ENSG00000232725, ENSG00000232734, ENSG00000232743, ENSG00000232807, ENSG00000232855, ENSG00000232874, ENSG00000233008, ENSG00000233058, ENSG00000233098, ENSG00000233111, ENSG00000233117, ENSG00000233124, ENSG00000233203, ENSG00000233246, ENSG00000233255, ENSG00000233270, ENSG00000233275, ENSG00000233396, ENSG00000233405,
ENSG00000233483, ENSG00000233516, ENSG00000233547, ENSG00000233664, ENSG00000233708, ENSG00000233711, ENSG00000233747, ENSG00000233780, ENSG00000233797, ENSG00000233806, ENSG00000233825, ENSG00000233846, ENSG00000233858, ENSG00000233937, ENSG00000234076, ENSG00000234193, ENSG00000234261, ENSG00000234265, ENSG00000234323, ENSG00000234350, ENSG00000234494, ENSG00000234509, ENSG00000234678, ENSG00000234685, ENSG00000234690,
ENSG00000234784, ENSG00000234811, ENSG00000234997, ENSG00000235021, ENSG00000235043, ENSG00000235045, ENSG00000235083, ENSG00000235151, ENSG00000235159, ENSG00000235278, ENSG00000235420, ENSG00000235491, ENSG00000235497, ENSG00000235501, ENSG00000235522, ENSG00000235549, ENSG00000235685, ENSG00000235790, ENSG00000235911, ENSG00000235944, ENSG00000235957, ENSG00000236008, ENSG00000236021, ENSG00000236056, ENSG00000236153,
ENSG00000236200, ENSG00000236269, ENSG00000236318, ENSG00000236347, ENSG00000236352, ENSG00000236514, ENSG00000236591, ENSG00000236636, ENSG00000236643, ENSG00000236658, ENSG00000236677, ENSG00000236750, ENSG00000236751, ENSG00000236936, ENSG00000236944, ENSG00000237138, ENSG00000237259, ENSG00000237276, ENSG00000237352, ENSG00000237436, ENSG00000237553, ENSG00000237753, ENSG00000237887, ENSG00000237892, ENSG00000237945,
ENSG00000237980, ENSG00000238045, ENSG00000238150, ENSG00000238246, ENSG00000238266, ENSG00000238290, ENSG00000239332, ENSG00000239556, ENSG00000239969, ENSG00000240006, ENSG00000240050, ENSG00000240216, ENSG00000240231, ENSG00000240338, ENSG00000240429, ENSG00000240524, ENSG00000240790, ENSG00000240875, ENSG00000241143, ENSG00000241202, ENSG00000241411, ENSG00000241456, ENSG00000241592, ENSG00000241690, ENSG00000241907,
ENSG00000242073, ENSG00000242136, ENSG00000242147, ENSG00000242154, ENSG00000242242, ENSG00000242507, ENSG00000242552, ENSG00000242602, ENSG00000242770, ENSG00000242849, ENSG00000242911, ENSG00000243300, ENSG00000243402, ENSG00000243802, ENSG00000244167, ENSG00000244239, ENSG00000244286, ENSG00000244300, ENSG00000244301, ENSG00000244361, ENSG00000244480, ENSG00000244513, ENSG00000244541, ENSG00000244560, ENSG00000244573,
ENSG00000244619, ENSG00000244627, ENSG00000245059, ENSG00000245281, ENSG00000245330, ENSG00000245694, ENSG00000245750, ENSG00000245904, ENSG00000245958, ENSG00000246250, ENSG00000246263, ENSG00000246283, ENSG00000246323, ENSG00000246334, ENSG00000246560, ENSG00000246877, ENSG00000246889, ENSG00000247199, ENSG00000247317, ENSG00000247324, ENSG00000247373, ENSG00000248117, ENSG00000248121, ENSG00000248222, ENSG00000248278,
ENSG00000248286, ENSG00000248337, ENSG00000248350, ENSG00000248461, ENSG00000248538, ENSG00000248577, ENSG00000248740, ENSG00000248766, ENSG00000248807, ENSG00000248840, ENSG00000248846, ENSG00000248884, ENSG00000248903, ENSG00000248925, ENSG00000248996, ENSG00000249069, ENSG00000249157, ENSG00000249240, ENSG00000249245, ENSG00000249249, ENSG00000249333, ENSG00000249352, ENSG00000249407, ENSG00000249494, ENSG00000249540,
ENSG00000249572, ENSG00000249590, ENSG00000249673, ENSG00000249740, ENSG00000249755, ENSG00000249820, ENSG00000249901, ENSG00000249955, ENSG00000249956, ENSG00000249967, ENSG00000250061, ENSG00000250247, ENSG00000250357, ENSG00000250519, ENSG00000250599, ENSG00000250600, ENSG00000250620, ENSG00000250629, ENSG00000250658, ENSG00000250666, ENSG00000250727, ENSG00000250740, ENSG00000250762, ENSG00000250770, ENSG00000250801,
ENSG00000250900, ENSG00000250929, ENSG00000250938, ENSG00000251011, ENSG00000251131, ENSG00000251159, ENSG00000251161, ENSG00000251301, ENSG00000251325, ENSG00000251396, ENSG00000251461, ENSG00000251484, ENSG00000251495, ENSG00000251535, ENSG00000251537, ENSG00000251675, ENSG00000251685, ENSG00000251802, ENSG00000251999, ENSG00000252211, ENSG00000252284, ENSG00000252787, ENSG00000253086, ENSG00000253111, ENSG00000253125,
ENSG00000253181, ENSG00000253196, ENSG00000253217, ENSG00000253227, ENSG00000253320, ENSG00000253330, ENSG00000253395, ENSG00000253455, ENSG00000253512, ENSG00000253549, ENSG00000253552, ENSG00000253582, ENSG00000253603, ENSG00000253623, ENSG00000253669, ENSG00000253695, ENSG00000253698, ENSG00000253702, ENSG00000253720, ENSG00000253819, ENSG00000253852, ENSG00000253861, ENSG00000253952, ENSG00000254027, ENSG00000254103,
ENSG00000254140, ENSG00000254233, ENSG00000254275, ENSG00000254286, ENSG00000254333, ENSG00000254342, ENSG00000254367, ENSG00000254552, ENSG00000254583, ENSG00000254635, ENSG00000254678, ENSG00000254680, ENSG00000254762, ENSG00000254842, ENSG00000254860, ENSG00000254892, ENSG00000254929, ENSG00000254973, ENSG00000254979, ENSG00000255045, ENSG00000255073, ENSG00000255104, ENSG00000255145, ENSG00000255198, ENSG00000255207,
ENSG00000255234, ENSG00000255236, ENSG00000255254, ENSG00000255280, ENSG00000255292, ENSG00000255311, ENSG00000255369, ENSG00000255400, ENSG00000255427, ENSG00000255439, ENSG00000255443, ENSG00000255508, ENSG00000255513, ENSG00000255568, ENSG00000255606, ENSG00000255663, ENSG00000255669, ENSG00000255790, ENSG00000255835, ENSG00000255872, ENSG00000255966, ENSG00000255968, ENSG00000256004, ENSG00000256030, ENSG00000256044,
ENSG00000256083, ENSG00000256098, ENSG00000256176, ENSG00000256196, ENSG00000256206, ENSG00000256372, ENSG00000256377, ENSG00000256407, ENSG00000256500, ENSG00000256514, ENSG00000256591, ENSG00000256594, ENSG00000256678, ENSG00000256721, ENSG00000256742, ENSG00000256748, ENSG00000256825, ENSG00000256843, ENSG00000256861, ENSG00000256904, ENSG00000256950, ENSG00000256966, ENSG00000256987, ENSG00000257052, ENSG00000257137,
ENSG00000257146, ENSG00000257155, ENSG00000257169, ENSG00000257221, ENSG00000257303, ENSG00000257345, ENSG00000257433, ENSG00000257488, ENSG00000257489, ENSG00000257512, ENSG00000257531, ENSG00000257599, ENSG00000257624, ENSG00000257643, ENSG00000257649, ENSG00000257800, ENSG00000257848, ENSG00000257885, ENSG00000257896, ENSG00000257912, ENSG00000257921, ENSG00000257953, ENSG00000258017, ENSG00000258072, ENSG00000258101,
ENSG00000258104, ENSG00000258114, ENSG00000258179, ENSG00000258184, ENSG00000258186, ENSG00000258244, ENSG00000258284, ENSG00000258311, ENSG00000258325, ENSG00000258404, ENSG00000258427, ENSG00000258503, ENSG00000258529, ENSG00000258539, ENSG00000258565, ENSG00000258566, ENSG00000258633, ENSG00000258650, ENSG00000258653, ENSG00000258658, ENSG00000258677, ENSG00000258691, ENSG00000258704, ENSG00000258711, ENSG00000258728,
ENSG00000258773, ENSG00000258793, ENSG00000258829, ENSG00000258881, ENSG00000258924, ENSG00000258957, ENSG00000258982, ENSG00000258989, ENSG00000258993, ENSG00000259023, ENSG00000259060, ENSG00000259066, ENSG00000259088, ENSG00000259132, ENSG00000259155, ENSG00000259171, ENSG00000259217, ENSG00000259227, ENSG00000259265, ENSG00000259288, ENSG00000259319, ENSG00000259342, ENSG00000259347, ENSG00000259349, ENSG00000259404,
ENSG00000259424, ENSG00000259441, ENSG00000259452, ENSG00000259467, ENSG00000259500, ENSG00000259522, ENSG00000259562, ENSG00000259577, ENSG00000259579, ENSG00000259595, ENSG00000259602, ENSG00000259609, ENSG00000259630, ENSG00000259641, ENSG00000259685, ENSG00000259687, ENSG00000259712, ENSG00000259784, ENSG00000259826, ENSG00000259867, ENSG00000259943, ENSG00000259953, ENSG00000260081, ENSG00000260093, ENSG00000260101,
ENSG00000260148, ENSG00000260156, ENSG00000260173, ENSG00000260219, ENSG00000260233, ENSG00000260239, ENSG00000260249, ENSG00000260285, ENSG00000260342, ENSG00000260350, ENSG00000260352, ENSG00000260404, ENSG00000260430, ENSG00000260443, ENSG00000260475, ENSG00000260479, ENSG00000260493, ENSG00000260498, ENSG00000260519, ENSG00000260608, ENSG00000260657, ENSG00000260742, ENSG00000260774, ENSG00000260778, ENSG00000260899,
ENSG00000260908, ENSG00000260927, ENSG00000260992, ENSG00000261002, ENSG00000261029, ENSG00000261045, ENSG00000261067, ENSG00000261071, ENSG00000261226, ENSG00000261227, ENSG00000261265, ENSG00000261348, ENSG00000261420, ENSG00000261423, ENSG00000261431, ENSG00000261459, ENSG00000261485, ENSG00000261496, ENSG00000261575, ENSG00000261606, ENSG00000261635, ENSG00000261759, ENSG00000261761, ENSG00000261832, ENSG00000261886,
ENSG00000262001, ENSG00000262099, ENSG00000262294, ENSG00000262322, ENSG00000262481, ENSG00000262583, ENSG00000262633, ENSG00000262660, ENSG00000262692, ENSG00000262708, ENSG00000262728, ENSG00000262879, ENSG00000263020, ENSG00000263096, ENSG00000263212, ENSG00000263293, ENSG00000263312, ENSG00000263370, ENSG00000263648, ENSG00000263682, ENSG00000263809, ENSG00000263873, ENSG00000264057, ENSG00000264148, ENSG00000264187,
ENSG00000264538, ENSG00000264545, ENSG00000264589, ENSG00000264772, ENSG00000264914, ENSG00000265008, ENSG00000265028, ENSG00000265257, ENSG00000265451, ENSG00000265818, ENSG00000265982, ENSG00000266036, ENSG00000266086, ENSG00000266155, ENSG00000266202, ENSG00000266304, ENSG00000266373, ENSG00000266473, ENSG00000266527, ENSG00000266604, ENSG00000266673, ENSG00000266865, ENSG00000266929, ENSG00000266960, ENSG00000266969,
ENSG00000267001, ENSG00000267140, ENSG00000267144, ENSG00000267150, ENSG00000267162, ENSG00000267174, ENSG00000267179, ENSG00000267228, ENSG00000267261, ENSG00000267278, ENSG00000267280, ENSG00000267312, ENSG00000267314, ENSG00000267322, ENSG00000267334, ENSG00000267340, ENSG00000267375, ENSG00000267395, ENSG00000267416, ENSG00000267422, ENSG00000267446, ENSG00000267472, ENSG00000267477, ENSG00000267519, ENSG00000267530,
ENSG00000267552, ENSG00000267561, ENSG00000267581, ENSG00000267582, ENSG00000267594, ENSG00000267598, ENSG00000267676, ENSG00000267699, ENSG00000267737, ENSG00000267740, ENSG00000267751, ENSG00000267764, ENSG00000267827, ENSG00000267852, ENSG00000267858, ENSG00000267952, ENSG00000268133, ENSG00000268230, ENSG00000268266, ENSG00000268364, ENSG00000268400, ENSG00000268510, ENSG00000268643, ENSG00000268744, ENSG00000268750,
ENSG00000268758, ENSG00000268858, ENSG00000269014, ENSG00000269019, ENSG00000269026, ENSG00000269038, ENSG00000269181, ENSG00000269303, ENSG00000269352, ENSG00000269516, ENSG00000269549, ENSG00000269590, ENSG00000269741, ENSG00000269755, ENSG00000269859, ENSG00000269921, ENSG00000269961, ENSG00000270136, ENSG00000270177, ENSG00000270252, ENSG00000270269, ENSG00000270316, ENSG00000270419, ENSG00000270562, ENSG00000270607,
ENSG00000270619, ENSG00000270673, ENSG00000270699, ENSG00000270745, ENSG00000270761, ENSG00000270775, ENSG00000270861, ENSG00000270876, ENSG00000270954, ENSG00000270997, ENSG00000271099, ENSG00000271109, ENSG00000271180, ENSG00000271200, ENSG00000271361, ENSG00000271380, ENSG00000271482, ENSG00000271526, ENSG00000271538, ENSG00000271631, ENSG00000271680, ENSG00000271741, ENSG00000271784, ENSG00000271853, ENSG00000271855,
ENSG00000271874, ENSG00000271888, ENSG00000271980, ENSG00000271991, ENSG00000272057, ENSG00000272081, ENSG00000272086, ENSG00000272145, ENSG00000272162, ENSG00000272172, ENSG00000272192, ENSG00000272195, ENSG00000272250, ENSG00000272273, ENSG00000272346, ENSG00000272407, ENSG00000272508, ENSG00000272524, ENSG00000272525, ENSG00000272562, ENSG00000272617, ENSG00000272645, ENSG00000272662, ENSG00000272677, ENSG00000272693,
ENSG00000272734, ENSG00000272741, ENSG00000272752, ENSG00000272772, ENSG00000272822, ENSG00000272865, ENSG00000272888, ENSG00000272894, ENSG00000272916, ENSG00000272921, ENSG00000272931, ENSG00000272967, ENSG00000272994, ENSG00000273004, ENSG00000273015, ENSG00000273046, ENSG00000273084, ENSG00000273106, ENSG00000273155, ENSG00000273184, ENSG00000273189, ENSG00000273217, ENSG00000273269, ENSG00000273270, ENSG00000273272,
ENSG00000273345, ENSG00000273432, ENSG00000273536, ENSG00000273541, ENSG00000273571, ENSG00000273596, ENSG00000273623, ENSG00000273654, ENSG00000273674, ENSG00000273734, ENSG00000273812, ENSG00000274055, ENSG00000274086, ENSG00000274259, ENSG00000274293, ENSG00000274322, ENSG00000274430, ENSG00000274500, ENSG00000274605, ENSG00000274732, ENSG00000274760, ENSG00000274823, ENSG00000274827, ENSG00000274845, ENSG00000274922,
ENSG00000274934, ENSG00000275033, ENSG00000275146, ENSG00000275198, ENSG00000275294, ENSG00000275372, ENSG00000275613, ENSG00000275630, ENSG00000275634, ENSG00000275944, ENSG00000276087, ENSG00000276185, ENSG00000276302, ENSG00000276418, ENSG00000276576, ENSG00000276690, ENSG00000276784, ENSG00000276805, ENSG00000276958, ENSG00000277013, ENSG00000277108, ENSG00000277142, ENSG00000277427, ENSG00000277460, ENSG00000277466,
ENSG00000277511, ENSG00000277524, ENSG00000277599, ENSG00000277718, ENSG00000277764, ENSG00000277830, ENSG00000277922, ENSG00000277981, ENSG00000277986, ENSG00000278013, ENSG00000278026, ENSG00000278050, ENSG00000278144, ENSG00000278400, ENSG00000278451, ENSG00000278513, ENSG00000278683, ENSG00000278863, ENSG00000278908, ENSG00000278922, ENSG00000278952, ENSG00000278953, ENSG00000278965, ENSG00000278987, ENSG00000278993,
ENSG00000278999, ENSG00000279002, ENSG00000279005, ENSG00000279015, ENSG00000279029, ENSG00000279034, ENSG00000279048, ENSG00000279056, ENSG00000279075, ENSG00000279086, ENSG00000279114, ENSG00000279123, ENSG00000279140, ENSG00000279164, ENSG00000279221, ENSG00000279227, ENSG00000279235, ENSG00000279255, ENSG00000279257, ENSG00000279259, ENSG00000279275, ENSG00000279282, ENSG00000279283, ENSG00000279306, ENSG00000279320,
ENSG00000279329, ENSG00000279346, ENSG00000279362, ENSG00000279368, ENSG00000279378, ENSG00000279407, ENSG00000279427, ENSG00000279430, ENSG00000279431, ENSG00000279450, ENSG00000279476, ENSG00000279489, ENSG00000279491, ENSG00000279584, ENSG00000279591, ENSG00000279601, ENSG00000279602, ENSG00000279613, ENSG00000279692, ENSG00000279703, ENSG00000279742, ENSG00000279799, ENSG00000279809, ENSG00000279836, ENSG00000279840,
ENSG00000279859, ENSG00000279901, ENSG00000279925, ENSG00000279992, ENSG00000280003, ENSG00000280032, ENSG00000280037, ENSG00000280050, ENSG00000280104, ENSG00000280129, ENSG00000280138, ENSG00000280139, ENSG00000280151, ENSG00000280152, ENSG00000280160, ENSG00000280161, ENSG00000280186, ENSG00000280217, ENSG00000280232, ENSG00000280233, ENSG00000280247, ENSG00000280265, ENSG00000280295, ENSG00000280299, ENSG00000280302,
ENSG00000280311, ENSG00000280326, ENSG00000280365, ENSG00000280367, ENSG00000280417, ENSG00000280426, ENSG00000280453, ENSG00000280571, ENSG00000280607, ENSG00000280671, ENSG00000280683, ENSG00000280717, ENSG00000280734, ENSG00000280893, ENSG00000280904, ENSG00000280987, ENSG00000281010, ENSG00000281162, ENSG00000281311, ENSG00000281501, ENSG00000281676, ENSG00000282218, ENSG00000282278, ENSG00000282682, ENSG00000282836,
ENSG00000282988, ENSG00000282995, ENSG00000282996, ENSG00000283000, ENSG00000283142, ENSG00000283156, ENSG00000283189, ENSG00000283234, ENSG00000283251, ENSG00000283299, ENSG00000283321, ENSG00000283332, ENSG00000283485, ENSG00000283515, ENSG00000283580, ENSG00000283619, ENSG00000283635, ENTPD3, ENTPD5, ENTPD6, ENTPD8, ENTR1, ENTREP1, ENY2, EOGT,
EOLA1, EOLA1-DT, EOLA2, EOLA2-DT, EP300, EP400P1, EPAS1, EPB41, EPB41L2, EPB41L4A, EPB41L4B, EPB41L5, EPC1, EPC1-AS1, EPC2, EPCAM, EPCIP-AS1, EPHA1, EPHA1-AS1, EPHA10, EPHA2, EPHA4, EPHA6, EPHB4, EPHB6,
EPHX3, EPM2A-DT, EPM2AIP1, EPN1, EPN2, EPN3, EPOR, EPPK1, EPS15, EPS15L1, EPS8, EPS8L1, EPS8L2, ERAP1, ERBB2, ERBB3, ERBIN, ERC1, ERCC1, ERCC2, ERCC3, ERCC4, ERCC5, ERCC6L2, ERCC6L2-AS1,
ERF, ERG28, ERGIC1, ERGIC2, ERGIC3, ERI2, ERICH6, ERICH6-AS1, ERLIN1, ERLIN2, ERLN, ERMAP, ERMN, ERN1, ERO1A, ERO1B, ERP27, ERP29, ERRFI1, ERVH48-1, ERVW-1, ESCO1, ESF1, ESM1, ESPN,
ESR1, ESRP1, ESRP2, ESRRA, ESRRG, ESS2, ESYT1, ESYT2, ESYT3, ETAA1, ETF1, ETFA, ETFBKMT, ETFDH, ETFRF1, ETS1, ETV3, ETV4, ETV6, EVA1A-AS, EVA1C, EVI2B, EVI5, EVI5L, EVL,
EVPL, EVPLL, EWSR1, EXD3, EXO1, EXOC1, EXOC2, EXOC3L4, EXOC4, EXOC5, EXOC6, EXOC6B, EXOC8, EXOG, EXOSC1, EXOSC10, EXOSC2, EXOSC3, EXOSC4, EXOSC5, EXOSC6, EXOSC7, EXOSC8, EXOSC9, EXT1,
EXTL1, EXTL2, EXTL3, EXTL3-AS1, EYA1, EYA2, EYA3, EYA4, EYS, EZH1, EZH2, EZR, F11R, F13A1, F2, F2RL1, F7, FA2H, FAAP100, FAAP20, FAAP24, FABP5, FABP5P3, FADS1, FADS2,
FADS3, FAF1, FAF2, FAH, FAHD1, FALEC, FAM107A, FAM107B, FAM110B, FAM110C, FAM114A1, FAM114A2, FAM117A, FAM117B, FAM120A, FAM120AOS, FAM131B-AS2, FAM131C, FAM133B, FAM13A, FAM13B, FAM149B1, FAM151B, FAM151B-DT, FAM161A,
FAM161B, FAM162A, FAM168A, FAM169A, FAM171A1, FAM174B, FAM174C, FAM177B, FAM178B, FAM186A, FAM187A, FAM193A, FAM193B, FAM204A, FAM216A, FAM217B, FAM219A, FAM219B, FAM21EP, FAM220A, FAM221B, FAM222B, FAM227B, FAM228B, FAM234B,
FAM24B, FAM25A, FAM3B, FAM3C, FAM3D, FAM47E, FAM50A, FAM53A, FAM53B, FAM76A, FAM76B, FAM78B, FAM86B1, FAM86C1P, FAM86EP, FAM86JP, FAM86MP, FAM8A1, FAM91A1, FAM9B, FAN1, FANCA, FANCD2OS, FANCG, FANCI,
FANK1, FANK1-AS1, FARP2, FARS2, FARSA, FASN, FASTK, FASTKD1, FASTKD2, FASTKD3, FAT1, FAU, FAUP4, FAXC, FAXDC2, FBF1, FBH1, FBL, FBLN1, FBN3, FBRS, FBRSL1, FBXL12, FBXL18, FBXL19,
FBXL19-AS1, FBXL2, FBXL5, FBXL6, FBXL9P, FBXO11, FBXO2, FBXO22, FBXO24, FBXO27, FBXO28, FBXO3, FBXO31, FBXO33, FBXO36, FBXO38, FBXO4, FBXO42, FBXO44, FBXO48, FBXO5, FBXO7, FBXW2, FBXW7, FBXW8,
FBXW9, FCF1, FCGRT, FCHO2, FCHSD2, FCRLB, FCSK, FDFT1, FDXACB1, FDXR, FEM1A, FEM1C, FER1L4, FERMT1, FERMT2, FERMT3, FERRY3, FETUB, FEZ2, FEZF1, FEZF1-AS1, FFAR2, FGD3, FGD4, FGD5-AS1,
FGD6, FGF1, FGF11, FGF14, FGF22, FGFR1OP2, FGFR2, FGFR3P4, FGFR4, FGFRL1, FGGY, FH, FHAD1, FHAD1-AS1, FHDC1, FHIP1A, FHIP1A-DT, FHIP2A, FHL1P1, FHL2, FIBCD1, FIGN, FIGNL1, FIP1L1, FIRRM,
FITM2, FIZ1, FJX1, FKBP1A, FKBP2, FKBP4, FKBP5, FKBP9, FKBPL, FKRP, FLAD1, FLCN, FLG-AS1, FLI1, FLJ30679, FLJ33534, FLJ42393, FLJ46284, FLNB, FLNC, FLOT1, FLT1, FLT3LG, FLYWCH2, FMN1,
FMNL1, FMO9P, FMR1, FMR1-AS1, FN1, FNBP1, FNBP4, FNDC3A, FNDC3B, FNDC4, FNDC5, FNIP1, FNIP2, FNTB, FO704657.1, FOCAD, FOCAD-AS1, FOLH1, FOS, FOSB, FOSL2, FOSL2-AS1, FOXA1, FOXA2, FOXB1,
FOXJ2, FOXJ3, FOXK2, FOXM1, FOXN2, FOXN3, FOXP1, FOXP4, FOXP4-AS1, FOXQ1, FOXRED1, FOXRED2, FP325332.1, FPR1, FRA10AC1, FRAT1, FRAT2, FREM2, FRG1, FRG1-DT, FRG1BP, FRG1HP, FRG1JP, FRMD3, FRMD4A,
FRMD4B, FRMD5, FRMD6, FRMD6-AS1, FRMD8, FRRS1, FRS2, FRS3, FRY, FRYL, FSCN1, FSD1L, FSIP1, FST, FSTL3, FTH1, FTO, FTSJ3, FTX, FUCA2, FUNDC2, FUOM, FURIN, FUS, FXN,
FXR1, FXR2, FXYD2, FXYD3, FXYD5, FXYD6-AS1, FYCO1, FYN, FYRD1, FZD1, FZD2, FZD4, FZD4-DT, FZD5, FZD6, FZD9, FZR1, G2E3, G2E3-AS1, G3BP1, G3BP2, G6PC3, G6PD, GAB1, GAB2,
GABARAP, GABARAPL1, GABARAPL2, GABBR2, GABPB2, GABRB3, GABRE, GABRG3, GAD1, GADD45A, GADD45B, GADD45G, GADL1, GALE, GALK2, GALNT10, GALNT11, GALNT12, GALNT18, GALNT6, GALT, GAN, GANC, GAPDH, GAPDHP22,
GAR1, GAR1-DT, GARNL3, GARS1, GART, GAS1RR, GAS2, GAS2L1, GAS2L3, GAS5, GAS7, GASK1A, GASK1B-AS1, GATA2, GATA4, GATA6, GATA6-AS1, GATAD2A, GATAD2B, GATB, GATC, GBA1, GBE1, GBP2, GCC1,
GCC2, GCC2-AS1, GCFC2, GCHFR, GCLM, GCN1, GCNT2, GCNT2P1, GCNT3, GCOM1, GDA, GDAP1, GDE1, GDF15, GDF9, GDI1, GDI2, GDPD3, GDPD5, GDPGP1, GEM, GEMIN4, GEMIN5, GEMIN6, GET1,
GET3, GET4, GFAP, GFER, GFI1B, GFM1, GFOD2, GFPT1, GFPT2, GGA1, GGA2, GGACT, GGCTP1, GGCX, GGH, GGNBP2, GGPS1, GGT1, GGT7, GHDC, GHET1, GHRHR, GID8, GIGYF2, GIN1,
GINM1, GINS1, GINS2, GIPC1, GIPC2, GIT1, GIT2, GJB3, GJC1, GKAP1, GLA, GLB1L, GLB1L2, GLDN, GLI3, GLIPR1, GLIPR1L1, GLIS3, GLMP, GLOD4, GLRB, GLRX2, GLRX3, GLS, GLT8D1,
GLT8D2, GLTC1, GLTP, GLUD1, GLUD1P2, GLUD1P3, GLUL, GLYATL2, GLYCTK, GLYR1, GMCL1, GMDS, GMDS-DT, GMEB1, GMEB2, GMFB, GMFG, GMNC, GMNN, GMPPA, GMPR2, GMPS, GNA11, GNA13, GNA15-DT,
GNAI1, GNAI2, GNAI3, GNAL, GNAS, GNAT1, GNB1, GNB5, GNE, GNG13, GNG4, GNG7, GNL1, GNL3, GNPAT, GNPDA1, GNPNAT1, GNPTAB, GNRHR2, GNS, GOLGA1, GOLGA3, GOLGA4-AS1, GOLGA5, GOLGA7B,
GOLGA8B, GOLGB1, GOLIM4, GOLM2, GOLPH3, GOLT1A, GOPC, GORASP2, GOSR2, GOT2P3, GPA33, GPAA1, GPALPP1, GPANK1, GPAT3, GPAT4, GPATCH1, GPATCH11, GPATCH2L, GPATCH8, GPBP1L1, GPC1, GPC1-AS1, GPCPD1, GPD1L,
GPHN, GPHRB, GPI, GPN1, GPN3, GPNMB, GPR108, GPR135, GPR137, GPR160, GPR171, GPR176, GPR183, GPR19, GPR3, GPR37, GPR39, GPR78, GPR87, GPR89P, GPRC5A, GPRC5C, GPRC5D-AS1, GPSM2, GPSM3,
GPT, GPT2, GPX4, GRAMD1A, GRAMD1C, GRAMD2B, GRAMD4, GRB14, GRB2, GRB7, GREB1, GREB1L, GRHL1, GRHL2, GRHL2-DT, GRHL3, GRIN2A, GRIN2B, GRIP1, GRIPAP1, GRK4, GRK5, GRK6, GRM4, GRN,
GRSF1, GSDMC, GSDMD, GSDME, GSE1, GSE1-AS1, GSK3B, GSK3B-DT, GSKIP, GSN, GSPT1, GSR, GSTA4, GSTCD, GSTK1, GSTO1, GSTP1, GSTZ1, GSX1, GTF2A1, GTF2A1-AS1, GTF2A2, GTF2B, GTF2E1, GTF2E2,
GTF2F1, GTF2H1, GTF2H4, GTF2IP12, GTF2IRD1P1, GTF3C1, GTF3C2, GTF3C2-AS2, GTF3C3, GTF3C4, GTF3C5, GTPBP1, GTPBP2, GTPBP4, GTPBP8, GUCD1, GUK1, GUSB, GUSBP1, GUSBP11, GXYLT1, GXYLT2, GYG2, GYS1, GZF1,
H1-10, H1-2, H2AC15, H2AC17, H2AC20, H2AC21, H2AC6, H2AC7, H2AX, H2AZ2, H2AZ2-DT, H2BC12, H2BC15, H2BC17, H2BC18, H2BC21, H2BC26, H2BC3, H2BC4, H2BC5, H2BC6, H2BC7, H2BC8, H3-3A, H3-3B,
H3C12, H3C6, H4C1, H4C11, H4C12, H4C16, H4C2, H4C4, H4C5, H4C8, HABP2, HACD1, HACD3, HACE1, HACL2, HADHA, HADHB, HAGH, HAGHL, HAPSTR1, HARBI1, HARS1, HARS2, HASPIN, HAT1,
HAUS3, HAUS6, HAVCR1, HAX1, HBA1, HBP1, HBS1L, HCAR3, HCCS-DT, HCFC1, HCFC1R1, HCFC2, HCG15, HCG20, HCG25, HCG27, HCP5, HCST, HDAC1, HDAC10, HDAC4, HDAC4-AS1, HDAC5, HDAC6, HDAC7,
HDAC9, HDDC3, HDGF, HDGFL3, HDHD3, HDIP1, HDLBP, HEATR4, HEATR5A, HEATR5A-DT, HEATR5B, HEATR6, HEBP2, HECTD1, HECTD2, HECW1, HECW2-AS1, HEG1, HELQ, HELZ, HELZ2, HEMK1, HEMK2, HENMT1, HEPACAM2
